# GOBP_GLYCEROLIPID_BIOSYNTHETIC_PROCESS

Organism: Mus musculus
Source: MSigDB 2026.2.Mm, GO biological process

glycerolipid biosynthetic process

Members (220):
Abhd4, Abhd5, Abhd8, Acsl1, Acsl3, Acsl4, Acsl5, Acsl6, Agmo, Agpat1, Agpat2, Agpat3, Agpat4, Agpat5, Ajuba, Alox15, Apoa1, Apoa2, Apoc3, Arv1, Atg14, Atm, Avil, Awat2, Becn1,
Bscl2, C3, Capn2, Cdipt, Cds1, Cds2, Cept1, Chka, Chkb, Chpt1, Cln3, Cnep1r1, Crls1, Ctdnep1, Cwh43, Dgat1, Dgat2, Dgat2l6, Dgka, Dgkb, Dgkd, Dgke, Dgkg, Dgkh, Dgki,
Dgkk, Dgkq, Dgkz, Dhrs7b, Dpm1, Dpm2, Efr3b, Etnk1, Etnk2, Fabp1, Fabp2, Fabp3, Fabp5, Far1, Fgf7, Fig4, Gk, Gpaa1, Gpam, Gpat2, Gpat3, Gpat4, Gpld1, Gusb, Hdhd5,
Htr2a, Htr2b, Htr2c, Hycc1, Hycc2, Impa1, Impa2, Inpp4a, Inpp4b, Inpp5e, Inppl1, Ip6k1, Ip6k2, Ip6k3, Itpka, Itpkb, Itpkc, Kat5, Lcat, Lclat1, Ldlr, Liph, Lipi, Lpcat1, Lpcat2,
Lpcat3, Lpgat1, Lpin1, Lpin2, Lpin3, Lpl, Mboat7, Mfsd2a, Mogat1, Mogat2, Mppe1, Mtmr3, Mtmr4, Nr1h2, Nr1h3, Nr1h4, Pcyt1a, Pcyt1b, Pcyt2, Pdgfa, Pdgfb, Pemt, Pgap1, Pgap2, Pgap3,
Pgap4, Pgs1, Pi4k2a, Pi4k2b, Pi4ka, Pi4kb, Piga, Pigb, Pigc, Pigf, Pigg, Pigh, Pigk, Pigl, Pigm, Pign, Pigo, Pigp, Pigq, Pigs, Pigt, Pigu, Pigv, Pigw, Pigx,
Pigyl, Pigz, Pik3c2a, Pik3c2b, Pik3c2g, Pik3c3, Pik3ca, Pik3cb, Pik3cd, Pik3cg, Pik3r1, Pik3r4, Pip4k2a, Pip4k2b, Pip4k2c, Pip5k1a, Pip5k1b, Pip5k1c, Pip5kl1, Pisd, Pitpnc1, Pitpnm1, Pitpnm2, Pla2g15, Pla2g4a,
Pla2g4c, Pla2g5, Plce1, Plcg2, Plch2, Pld1, Pld2, Plin5, Plpp1, Plscr1, Pnpla2, Pnpla3, Prkaa1, Prkaa2, Ptdss1, Ptdss2, Ptpmt1, Ptprq, Pyurf, Rab38, Rgn, Scarb1, Scp2, Selenoi, Sh3glb1,
Sh3yl1, Sik1, Sirt1, Slc27a1, Slc30a5, Smg1, Spata18, Srebf1, Tamm41, Tcf7l2, Thrsp, Tmem150a, Tmem68, Tmx1, Ttc7, Ttc7b, Ube3c, Uvrag, Vac14, Zranb1

Exact source: GO:0045017
